angiotensin-activated signaling pathway involved in heart process (GO:0086098)
Rattus norvegicus, miEAA, GO Annotations indirect mature

microRNAs (1):
rno-miR-124-3p
